Gene list: Candidiasis
Species: Homo sapiens
Database: Enrichr library Jensen DISEASES
Set type: genes associated with a disease
Resource: http://diseases.jensenlab.org/

Genes (44):
- AIRE (autoimmune regulator)
- ALLC (allantoicase)
- CA3 (carbonic anhydrase 3)
- CARD9 (caspase recruitment domain family member 9)
- CD101 (CD101 molecule)
- CD4 (CD4 molecule)
- CD40LG (CD40 ligand)
- CD79A (CD79a molecule)
- CD8A (CD8 subunit alpha)
- CDR1 (cerebellar degeneration related 1)
- CDR2 (cerebellar degeneration related protein 2)
- CLEC7A (C-type lectin domain containing 7A)
- CNOT8 (CCR4-NOT transcription complex subunit 8)
- COPG2IT1 (COPG2 imprinted transcript 1)
- CYP51A1 (cytochrome P450 family 51 subfamily A member 1)
- DEFB103A (defensin beta 103A)
- DEFB103B (defensin beta 103B)
- DEFB4A (defensin beta 4A)
- DENND2B (DENN domain containing 2B)
- ENO1 (enolase 1)
- FBXO3 (F-box protein 3)
- GFM1 (G elongation factor mitochondrial 1)
- GM2A (ganglioside GM2 activator)
- HSP90AA1 (heat shock protein 90 alpha family class A member 1)
- IFNG (interferon gamma)
- IL10 (interleukin 10)
- IL12RB1 (interleukin 12 receptor subunit beta 1)
- IL17A (interleukin 17A)
- IL17F (interleukin 17F)
- IL17RA (interleukin 17 receptor A)
- IL1B (interleukin 1 beta)
- IL4 (interleukin 4)
- IL6 (interleukin 6)
- ISYNA1 (inositol-3-phosphate synthase 1)
- NUDT10 (nudix hydrolase 10)
- PLB1 (phospholipase B1)
- SEPTIN7 (septin 7)
- SKAP2 (src kinase associated phosphoprotein 2)
- STAT1 (signal transducer and activator of transcription 1)
- STAT3 (signal transducer and activator of transcription 3)
- SUGCT (succinyl-CoA:glutarate-CoA transferase)
- TLR2 (toll like receptor 2)
- TM2D2 (TM2 domain containing 2)
- TNF (tumor necrosis factor)
